Organism: Homo sapiens
Source: Gene Ontology annotations
Aspect: biological process
Evidence codes: IBA biological aspect of ancestor; IEA electronic annotation; IMP mutant phenotype; ISS sequence or structural similarity

Genes annotated directly (6):
- CCDC88A (coiled-coil and HOOK domain protein 88A): involved in, IMP PMID:27623382
- CROCC (ciliary rootlet coiled-coil, rootletin): involved in, IMP PMID:27623382
- DRC4 (dynein regulatory complex subunit 4): involved in, IMP PMID:27120127; IEA
- DZIP1 (DAZ interacting zinc finger protein 1): involved in, IEA
- ENTR1 (endosome associated trafficking regulator 1): involved in, IMP PMID:27767179; IBA
- GSK3B (glycogen synthase kinase 3 beta): involved in, ISS; IEA

Further genes annotated to more specific terms (1):
- EFCAB7 (EF-hand calcium binding domain 7)

GO term: positive regulation of protein localization to cilium
Any process that activates or increases the frequency, rate or extent of protein localization to cilium.
Identifier: GO:1903566
Synonyms: up regulation of protein localization to cilium; up-regulation of protein localization to cilium; upregulation of protein localization to cilium
Parent terms: is a regulation of protein localization to cilium; is a positive regulation of protein localization
Regulates: positively regulates protein localization to cilium
Child terms with annotated genes: positive regulation of protein localization to ciliary membrane (1)
